MYBL1 (MYB proto-oncogene like 1)
Homo sapiens, ChEA3 tissue library, colon

Content: genes co-expressed with the factor in samples of this tissue

Co-expressed genes (300):
PPP4R4, DYNC1LI1, PHTF2, CEP170, UBASH3B, NKIRAS1, SACS, WDCP, EIF5A2, ZNF280C, ULBP1, ARL13B, OSBPL8, FXR1, PIP5K1A, ATP6V1E2, NIN, SLC35B4, NRDC, RP11-187C18.3, ZBED2, TIAM1, GJA3, PSMD6, TRIM23,
PCGF6, EXOSC9, SLC41A1, SHCBP1, DIAPH3, ZNF804A, EZH2, NSMCE3, ANLN, AATF, KIF23, CBL, CTR9, BICD2, MOB1B, AC093616.4, ALKBH8, CCND1, QSOX2, DCBLD2, TNRC6C, PARP2, CDC6, ALS2, GNPDA2,
ZCCHC7, CAMSAP2, PSIP1, CSTF3, RPS6KB1, NEIL3, MINAR1, RP11-62J1.3, MTPN, FAM3C, WDR53, DRC2, CDC42EP3, POLH, MICB, AC004381.6, KIF14, TRIM37, DDX10, RAD18, MFAP3L, SMURF2, PMS2, BTRC, NDE1,
NCAPG, EXO1, HEATR6, NKRF, DNAI3, NEMP1, PPAT, TAF3, KIFBP, LSM12P1, RNGTT, TEX10, CKAP2L, MTNAP1, KIF18A, SLC22A15, SLC39A6, NOC3L, MSANTD4, EIF2S1, WWC2, FANCM, SH2D5, HSF2, DNMT1,
MOSMO, RPA2, INTS2, E2F3, SLC25A32, CCP110, ZNF286A, CEP97, STX2, HAT1, APOBEC3G, UTP18, CDC27, CLSPN, RINT1, PPHLN1, CALU, OSBPL3, BTF3L4, PRSS33, YWHAG, PRPF4, FAM234B, RFWD3, TMED8,
CKAP5, CTNNAL1, RIOK1, RAET1K, NUP153, NAA15, AMZ2, CIP2A, PRF1, SLC9A7, PRPS1, TLCD5, HAUS6, DBIL5P, CEP85L, AHCTF1, BLM, PMS2CL, RUMY3, ERCC6L, EDRF1, STK17A, KATNAL1, PLCXD2, GMPS,
SLF2, WDR41, DDIAS, GPR3, BUB1, RNF182, CEP78, BDNF, ETV5, CEP128, MCM10, THOC5, NT5M, CPA4, HBS1L, WDR75, C4orf46, DNAJC2, DNAJC6, LYAR, UHRF1, MRPS23, DCK, SP4, USP32,
NCAPG2, OPRL1, ARHGAP19, EPG5, MAP7D3, RNF4, DDX46, RGS20, CCT8, SGO2, TERF2IP, LRRC39, CCSAP, XPO5, AP3M2, RAB3B, ZSCAN21, MEMO1, RANBP9, RP11-111F5.2, SMG8, VCAN, ARHGEF10, PIP4K2A, NCAPD3,
POLR2B, ARHGAP11A, HABP4, G2E3, SEC22C, RPAP3, CKAP2, AOC2, PANX2, RRP1B, PNO1, RFC4, MATCAP2, ZSCAN32, CSPP1, SAMTOR, SMC3, STIP1, XRN2, MOSPD1, SLBP, METAP2, CAMSAP1, TPST1, BRIP1,
CCDC77, MPP3, PACC1, WDR47, ZNF746, TEX19, UBFD1, WDHD1, RFX7, SUPT16H, CCNE1, POLR3G, HSF2BP, MASTL, KLHL2, VIRMA, MCM8, GEMIN5, PTPN14, FGF9, ARSK, DTL, KYAT1, DHX57, SIX4,
RPA1, TIPIN, RABEP1, GTPBP4, UTP14A, FANCB, DNTTIP1, TAF2, PGBD1, CCNB3, CBFB, ASF1A, MAK16, TOPBP1, ZKSCAN5, CDCA2, LMBR1, APMAP, ATP6V1H, STYX, BMS1, MYH16, GLI2, PSMC1, SMU1,
PARP1, TTF1, TTC27, BBX, KPNB1, IKBIP, ZNF597, DBF4, TAF4B, CACHD1, HOMER1, EXOG, ZNF318, DCAF13, U2SURP, ICE1, AK3P3, WDR3, RACGAP1, ZNF281, DIS3, SAMD8, POLA1, GPATCH11, NOXRED1
